Set: inner CP in primary somatosensory cortex
Species: Homo sapiens
Database: Harmonizome dataset Allen Brain Atlas Prenatal Human Brain Tissue Gene Expression Profiles
Set type: tissue
Association: gene-tissue associations by differential expression of gene across tissues
Measurement: gene expression by microarray

High expression (755):
LGALS8, METTL16, ACTN3, KLHL14, CYTIP, PIK3CG, ACTN2, TRIM46, SLC38A12, LOC441268, BAIAP2, HEATR1, SLC13A1, AICDA, ANKH, PTPRK, PWP2, PRPS2, COX7B2, DLG3, SLC4A5, CDIP1, ACVR1C, PTPN2, OR1A1,
ZNF282, CACTIN, OTOR, CACFD1, C18orf15, RND1, CAMKV, IER5L, DTX3, CXXC1, SMG5, SSX2IP, KRTAP4-3, SLC16A2, SMPDL3A, CTC1, TADA2B, KLF11, ATXN7L1, FAM241A, TBP, OR8G1, XAB2, ADAMTSL3, OSBPL6,
TMC2, FUT5, CYTH3, ADCK5, ATG13, FJX1, RBM24, C11orf68, TLE3, FLG, SLC38A9, ATAT1, UBE2G1, COG5, LRWD1, MGLL, EHMT1, DRC5, SERPINE3, ZNF589, RASGEF1C, TRIM67, CAND2, MYLIP, LOC93622,
MAP3K12, KIFC3, KIAA0513, GRP, AMER1, RTL10, MACROD1, RNF38, RNF19A, JAG2, GTF2IRD1, TBC1D25, ARHGAP20, KIF16B, AXIN2, BEGAIN, PROM1, ARHGAP15, RAI2, CAP2, CSMD2, CHST15, UBQLN4, GJC1, TRAF5,
LOC100133150, ELP3, ARHGEF25, DOK5, ZNF418, RAPGEFL1, GTPBP1, GBP5, CLASP1, RAD9A, TTLL12, BCL6, SNAPC4, ELL2, TMPPE, PTDSS1, GPATCH1, EPHB6, MACROD2, LEO1, BFSP2, LRRC2, LRFN2, ZGPAT, KLHL8,
DPPA5, JADE1, BLTP2, SLC26A4-AS1, CELF3, INKA1, CTIF, RUSC1, IKBKG, PIANP, HDGFL1, POLH, NREP, ZNF655, CYTH1, MRPS27, IFFO1, RTL6, SNX16, TCAP, WASF1, LMO7, CSNK1E, THAP9, ZNF365,
RMC1, CTDNEP1, ERICH1, PSPN, OTOA, ZSWIM5, FEM1A, SGCG, DHX30, CNOT10, FBXO46, TEC, IQSEC1, DNM3, DIP2A, OR2M1P, ZNF76, FRK, SNHG17, NBPF4, LINC01556, PI4KA, SOBP, ALG9, ZNF821,
PRMT8, UNC93B5, ASZ1, AGPAT4, GRID1, SAMTOR, TTTY22, ZBTB49, OR51D1, GPD1L, CD1A, SPRYD3, KBTBD4, AFF3, SOSTDC1, TRAPPC12, CASTOR3P, PITPNM2, TANC2, PUS7, QRICH1, MRPL38, RBM46, ARMH4, GRHL2,
NCOA5, RASL10A, SPPL3, PA2G4, PSMB5, KLHL3, CTSL3P, ATP13A1, KHK, KDM4B, RORB, STX5, MED22, NAG18, XPO5, DDX23, MYH11, PAK4, RBFOX3, CNDP1, BBS12, LARP6, UBALD1, INHBA, CFHR5,
ESS2, RAB35, PTDSS2, SPANXN2, METTL9, APBB1, MARCHF9, RPS6KB2, EHMT2, DEPDC5, FRMPD4, TTF1, LPL, KLHL4, TMEM259, MICU1, AXIN1, PACS1, DDX51, RPRM, TTI1, ADAMTS9, SUPT5H, LOC729409, ANAPC5,
SBF2, SEH1L, SSBP2, RNF8, BCAR4, SLC28A3, ZMYND8, TMEM240, TEPSIN, MRTFA, SH3GL2, MAN2A2, DNM1P46, SPRED2, USP2, PCDHB8, FERMT2, WDR74, LOC100129616, LINC01061, NUDCD3, RBM6, ARHGEF11, GABRA4, CES5A,
TEKT2, TERF2, PRPF6, SLC38A1, OR4F3, PINX1, CRY2, RAC1, POGK, ZNF574, JAKMIP2, SKIC2, MYADM, RYR2, USP11, TUBGCP2, LOC100130815, MYCBPAP, ACTR3B, TRIM11, TUBGCP6, PPP1R10, STS, SPSB3, BCAS3,
GRK5, MCOLN1, LOC643923, SETDB1, PPP2R1A, ACAD8, KCNH5, AARS1, IQSEC3P3, C1orf159, CORO1B, CDRT4, SEMA3F, ATP6V1G2, SLC7A1, HIVEP2, LINC01128, SLC8A3, CNOT4, WNT5B, MS4A1, NOL12, PRR14, SIRT7, KCTD12,
CUL3, PCYOX1, LRFN4, OR5D16, ENTR1P2, CDC123, LCA5L, ATRN, ERAL1, HEATR5B, FABP7, MAPK11, SSBP3, CCKBR, MADD, ARHGDIA, CCT3, STK40, HNRNPDL, FNIP2, TRIB1, SEMA4C, NAV3, ZMYND19, OR1F1,
KAT14, SOX5, FNTB, SHTN1, ATP1A1, SETD1B, EPB41L4A-AS1, UBTF, MEAK7, PRECSIT, DNMT1, INSL5, AGO4, RNF19B, SLC26A4, NELL2, SHISA9, OR51E1, YPEL3, ACVR1, AGFG1, ATXN2, ZXDB, EVI5L, YPEL4,
ENTR1, DUSP28, MS4A13, DHX38, TSKU, EML1, GALE, NXF1, VPS11, PEX5L, SHF, LIPJ, UIMC1, ISYNA1, RNF113A, SLN, CAMK4, SPATA31F3, MRPS2, SLC25A3, WDR46, FASTKD4, CSNK2A2, ZNFX1, NRBP2,
FDXACB1, RSKR, SATB1, LAYN, DPH2, FN3KRP, PXMP4, CHERP, SYBU, PRG3, MON1A, C11orf96, IGSF8, DNAJC14, LINC02145, CPVL, PPP3CC, RALYL, DDX46, ZNF786, PANK4, TULP4, HCFC1, PAK5, TMEM50A,
GIPC1, SFXN3, C8orf34, RPUSD2, LZTS1, CYP7A1, CCBE1, MS4A2, GNAZ, A4GNT, RAMP3, WDR33, HS3ST2, SSH1, TMEM108, GPR22, NEO1, MOK, KBTBD11, C2orf81, LMBR1L, LRRC9, USP6NL, DCAF6, ZBTB40,
FHIP1B, SLC6A3, PCED1B, MDS2, VSTM2B, PCIF1, ZKSCAN5, PNO1, CICP22, NR5A1, IMPDH1, CLCN7, SLC7A9, PGD, MC5R, DDX49, CBS, JMJD7, TSPAN14, ATP1A4, IPCEF1, CSK, WNT9B, TBC1D10A, INTS4P1,
GUCY1A2, PSMA1, TM6SF1, NAAA, RABL2A, EXO5, PPP4R1L, ELK1, NUB1, FHL2, KLK4, PTPRO, LHFPL4, KMT2B, OR4K1, USP21, GAPT, MGAT1, MRM1, SH2B1, PNLIP, NECTIN3, PRR3, LRSAM1, ANKZF1,
HID1, NLRP11, NMT2, GSTA4, ZBTB18, MAPK8IP2, TRAF2, KYNU, BRME1, ZNF70, SCRT2, BRD8, LPAR2, INPP5K, SIN3B, RTCA, UQCRC2, ST3GAL1, CATSPER4, CHPF2, ERI3, LYG2, FOXP1, MYL4, GAS7,
DHX57, FBXO44, MACO1, LINC00482, MYO1D, MED25, PPID, ZFYVE1, TRMT1, INO80, KAT8, AGAP3, AP1M1, HCN1, UBP1, TRABD2A, LCT, RAF1, GRB2, DOP1A, BRD9, MYT1L, GIT1, EIF2B5, ARFGAP3,
RALGPS1, HECTD1, LINC02908, HTRA2, BRPF1, OR5A1, CCDC136, CABYR, LINC01001, TUT4, TET3, BCL11A, NDRG1, STX3, GP5, CNKSR2, EFR3B, DOHH, CNTNAP3P2, EIF4H, RRN3P3, DAZAP2, ACAP3, GTF2H1, ZNF48,
ZFAND2B, PIP4K2C, MORC2-AS1, ST7, E4F1, FARSA, MAP6D1, BSND, KLF2, EIF4A2, ZNF554, GRINA, IL11, FAM218A, LOC100130856, KRTAP9-3, RHOT2, ZNF304, USP9X, TBC1D30, ODF1, KCNU1, LINC00654, DNAJB12, EIF6,
LONP1, RIPPLY1, UBE2QL1, NKAIN1, ATXN1, PCGF2, BRPF3, LOC387820, KDM2B, DHPS, SNORA70, SRGAP1, PPP2R5A, SLC23A2, KCNQ5, MYC, OR8U3, ZNF497, CCDC166, SEC31A, SDHAP1, OR4F21, CSF2RB, COMMD7, RAPGEF5,
ANO4, ZBTB6, SCAPER, IMPG2, GTF3C5, EIF2AK1, PCDH1, ERCC3, RPL4, NCR3, PCDHGA7, ZNF142, OTULINL, OSBPL10, TMEM161A, NDUFA10, LIMCH1, PGS1, ZNF827, F8A1, DDX28, DSCAM, BLOC1S3, SF3A1, SH2D4B,
TLX1, ZNF133, TOR1B, ZNF747, PBX4, SLC26A8, TOR1A, ZNF581, HMG20A, DYNC1I1, CALM1, NCOA6, NSD1, TRPV1, RHOU, RFLNA, BICRAL, ACLY, SLC9B2, PLEKHM2, SLC1A6, TIMM44, THEMIS, PLEKHG5, TMEM150C,
CYP27B1, HOXD12, ATIC, TUFM, PABPC1, LMTK3, KIF3C, TTLL1, PAFAH1B3, SLX9P1, ATF4, RETREG3, NUDCD1, PTOV1, TMEM222, ATG2A, NPR2, TMEM178A, ZFTRAF1, EIF3D, PML, SMAP2, RAB5B, MPP3, RAB40B,
SCYL1, ZNF385B, ZZEF1, WDSUB1, ARHGEF2, EPHB2, MBLAC1, EPHA2, NOL4L, BBS7, INTS10, IGFBP2, POU2AF2, CACNB1, SLIT1, IARS1, GPRIN1, FBXW7, CRMP1, SLC8A2, DVL3, IGSF21, MAN2B2, AKR1C4, VARS1,
CARMIL2, MFHAS1, KCNQ1OT1, TMEM115, APBB3, MARCKSL1, NFRKB, KPNA5, UGP2, PTPRD, MAP2K6, FLJ30901, MTF1, RGS6, TESPA1, PHF12, ATP2B2, IGF2BP2, GRWD1, API5, EFCAB6, LOC100131532, CIMAP1A, PPEF1, STMN4,
PLSCR3, NHSL1, GPR85, ATG4B, ZNF37BP

Low expression (377):
OGFRL1, TP53I13, SMIM10, CLGN, POLR3B, MYOZ1, CREM, IQGAP2, SAMD13, ZBTB8B, CDC14B, C12orf60, CYS1, BBS4, AOC1, CCDC191, SVIP, TPGS2, CYP39A1, CREB3L2, FOXJ1, EHD4, TP53TG1, UHMK1, KCNQ1,
PPP1R3D, URB1-DT, HMGN5, UBA5, CCL2, DUSP16, TGDS, PATJ, ZNF816, RDM1, HEPH, DRC12, DNAJC27, VWA5A, TTC32, FREM2, UMOD, ZNF576, BTBD3, SMIM3, ETFB, LMO2, CCNB2, CASP5, NCK1,
RGS3, AJUBA, AGRP, TMEM164, TMEM170A, CRADD, NSL1, TNIP2, COLEC11, IRAG1, DAD1, SNX2, LTBR, NPHS2, DEXI, HRH1, DTWD2, SEM1, MIR99AHG, PIP5K1B, LPAR4, NAA16, MND1, APOC2, TWSG1,
TSN, ITGA6, CRISPLD1, PLP1, LOC728470, VGLL3, CRPPA, ODAD2, IL20RB, LGALS3BP, IFI27L1, PRKG1, HAMP, C12orf75, C1orf53, LOC124685, SV2C, ENTREP1, UBE2N, MRPL45P2, GM2A, ROBO3, CLMB, FZD8, SYNM,
MRPL13, KANSL1-AS1, TACC1, MSI2, ANAPC16, DBI, ANP32E, CHCHD7, LOC645166, TARS1, SYCP2, POC5, RCN2, VMA21, ZNF474, CALB2, C21orf91, CLCN5, COL10A1, ATP5ME, LMOD1, NAA25, LRRN1, LOXL1, GSTZ1,
CCND1, SPCS3, PBLD, LEPROT, SEPTIN2, KIAA1958, IFI27L2, TAS2R50, NKAPP1, FLVCR1-DT, PCBD2, EP400P1, IFIT2, TAFA5, MTRF1, PTPRG, CBR4, RHOQ, MAEL, LIMS1, MIR7-3HG, PKMYT1, QRFP, ACY1, UBE3C,
MICB, NDUFA6, CD55, HLA-DRA, TMEM243, CKS1B, HSDL2, PLOD2, ZFAND4, ECHDC2, MATN2, TIPE3, MRPL22, UGGT2, VASP, DUSP6, COL5A2, IKBIP, GCH1, MAP7D3, PYGL, MT1A, LINC00926, RFESD, NEURL3,
OLFM4, TAL1, JAG1, PGAP1, RFTN2, WDR5B, IMMP1L, NAGA, LOC283683, PTPRC, ACOT13, MALL, MT1M, RBAKDN, ATP5PF, PIR, SAT1, HERC5, PLS1, ARHGEF5, IGSF1, ACSM1, MFSD1, S100PBP, MPDZ,
LOC150519, BDNF-AS, CASP4, SCIN, TMED10P1, GIMAP8, WWC2, RABL3, EMC2, GALNT7, POFUT3, ZNF608, LOC100129455, FAM162A, KRT8, HSPE1P7, TMBIM1, SH3TC1, RLN1, ARHGAP11A, OSTCP1, CEP44, PCGF5, SNX13, CAB39L,
TCEANC2, NPTX2, AAMDC, ACSF2, CDKN1A, ATP6V1G1, CDCA2, SORD, TDRD12, SZRD1, MRS2, METTL8, GPC4, PCLAF, BMP2K, PNP, GMFG, LAMP2, EEA1, SHD, AGA, MT3, RCN1, SOX2, MAOA,
RAB37, EVI2A, POFUT4, CCDC25, LXN, CNN3, CCT6B, PAIP2, PTAR1, SWI5, BCAN, HPGDS, NMNAT1, GOLIM4, SYK, CA14, CDC14C, SAPCD1, CTNNA3, GNRH1, NR2E1, PPCDC, OVOS1P, RUNX3, MTBP,
HMMR, TMEM123, ABCA7, SIDT1, FAM167A, ARHGAP18, CASC15, RRM2, MREG, UBE2NL, TLR4, LRIG1, SOX8, CASTOR1, NDUFA2, CDKN2A, RHBDF1, CMC1, SCYL3, KIF23, RBM27, ATXN1L, PADI4, NTS, GINM1,
BUB1, HLCS, DHRS7B, RAB13, CTSH, ZFP36L1, LILRA1, BCHE, NES, HSD17B12, PDE3A, GCNT2, LOC100134173, SLC12A4, NAT1, CD52, OR2V2, AGO3, FAM91A1, OXNAD1, GGACT, NTNG1, HLA-DPB1, TMC4, TOM1L1,
NR2C1, PLEKHG1, DDAH1, TJP2, PBXIP1, TOX2, NEK7, POC1A, GIMAP7, MESD, CASP8, HSD11B2, GRM8, PTN, WDR41, SLC44A3, PAQR6, SPIDR, OAS3, BUB1B, KIF18A, SAPCD2, MCC, ADD3, COG6,
CLEC14A, WHAMM, PAM, AP3B1, CHUK, TNS1, ABI1, MT1H, MAGT1, MFGE8, SP140, GALM, MGMT, DOCK1, ZNF805, BST2, ZBTB7B, MCAM, CENPE, NFE2L2, ZDHHC1, KAT2B, SLC2A4RG, DNAJC3, RNF43,
MT1B, PTTG1
